Set: Secondary Hypertension
Species: Homo sapiens
Database: Harmonizome dataset DisGeNET Gene-Disease Associations
Link: https://www.disgenet.org/browser/0/1/0/C0155616
Set type: disease
Association: gene-disease associations curated from genetic association studies
Measurement: genetic association by data aggregation from genome-wide association and other genetic association studies

Genes (20):
AGT AGTR1 APOL1 ATM ATP1A1 ATP2B3 CHGA F2RL3 FAAH GH1 KCNJ5 KLK3 MYH9 NOTCH1 RAPGEF5 REN SGK1 SH2B2 SLC33A1 TAGLN
